# anxious

Organism: Homo sapiens
Source: Harmonizome dataset GeneRIF Biological Term Annotations
Set type: biological term
Association: gene-biological term associations from literature-supported statements describing functions of genes
Measurement: association by literature curation

Genes (17):
- ADORA2A (adenosine A2a receptor)
- BDNF (brain derived neurotrophic factor)
- CNR1 (cannabinoid receptor 1)
- COMT (catechol-O-methyltransferase)
- CRHR1 (corticotropin releasing hormone receptor 1)
- DRD2 (dopamine receptor D2)
- GSTM1 (glutathione S-transferase mu 1)
- GSTT1 (glutathione S-transferase theta 1)
- HSPA4 (heat shock protein family A (Hsp70) member 4)
- HTR2C (5-hydroxytryptamine receptor 2C)
- IFNG (interferon gamma)
- IL4 (interleukin 4)
- IL6 (interleukin 6)
- NPSR1 (neuropeptide S receptor 1)
- NPY (neuropeptide Y)
- SELP (selectin P)
- SLC6A4 (solute carrier family 6 member 4)
